Gene list: cyclic nucleotide transport
Species: Homo sapiens
Database: Harmonizome dataset GO Biological Process Annotations 2023
Link: http://amigo.geneontology.org/amigo/term/GO_0070729
Set type: biological process
Association: gene-biological process associations from curated gene annotations
Measurement: association by literature curation

Genes (8):
ABCC1 ABCC4 ABCC5 LRRC8A LRRC8C LRRC8D LRRC8E SLC19A1
